Organism: Mus musculus (genes given as human orthologs)
Source: Harmonizome dataset MPO Gene-Phenotype Associations
Set type: phenotype
Association: gene-phenotype associations from phenotyping studies of knockout mice
Measurement: association by various assays depending on phenotype

Genes (16):
- FOXH1 (forkhead box H1)
- HTT (huntingtin)
- ZIC3 (Zic family zinc finger 3)
- MIXL1 (Mix paired-like homeobox)
- AMN (amnion associated transmembrane protein)
- SMAD2 (SMAD family member 2)
- RPS6KA6 (ribosomal protein S6 kinase A6)
- NSD1 (nuclear receptor binding SET domain protein 1)
- SALL4 (spalt like transcription factor 4)
- FOXA2 (forkhead box A2)
- WNT3 (Wnt family member 3)
- LEFTY2 (left-right determination factor 2)
- FGF8 (fibroblast growth factor 8)
- POFUT2 (protein O-fucosyltransferase 2)
- EOMES (eomesodermin)
- NODAL (nodal growth differentiation factor)

Set: absent primitive node
absence of the regional thickening of cells at the rostral tip of the vertebrate primitive streak through which gastrulating cells migrate anteriorally to form tissues in the future head and neck; this region organizes the formation of the three embryonic layers and establishes the longitudinal axis and the polarity of the embryo (Mammalian Phenotype Ontology, MP_0009331)
Link: http://www.informatics.jax.org/searches/Phat.cgi?id=MP:0009331
